abnormal platelet physiology
Mus musculus, Mouse Genome Informatics, Mammalian Phenotype annotations of single-gene genotypes

any functional anomaly of the non-nucleated cells found in the blood and involved in blood coagulation

Identifier: MP:0005464
Synonyms: abnormal platelet function; abnormal thrombocyte physiology
Parent terms: is a abnormal blood coagulation; is a abnormal blood cell physiology
Child terms with annotated genes: abnormal platelet activation (89); abnormal platelet dense granule physiology (15)

Genes whose perturbation gives this phenotype (59):
- Abca1 (ATP-binding cassette, sub-family A member 1): Abca1<tm1Blt>/Abca1<tm1Blt> PMID:15163665
- Ache (acetylcholinesterase): Ache<tm1.1Pata>/Ache<tm1.1Pata> PMID:18322091
- Adam17 (a disintegrin and metallopeptidase domain 17): Adam17<tm1.1Srj>/Adam17<tm1.1Srj> PMID:20644114
- Adamts13 (ADAM metallopeptidase with thrombospondin type 1 motif 13): Adamts13<tm1Dgi>/Adamts13<tm1Dgi> PMID:16200209
- Agbl4 (ATP/GTP binding protein-like 4): Agbl4<Tn(pb-Act-RFP)1.080115015-HRAZhu>/Agbl4<Tn(pb-Act-RFP)1.080115015-HRAZhu> PMID:25332286
- Ano6 (anoctamin 6): Ano6<tm1.2Lyj>/Ano6<tm1.2Lyj> PMID:23021219
- Arhgef3 (Rho guanine nucleotide exchange factor 3): Arhgef3<tm1(KOMP)Wtsi>/Arhgef3<tm1(KOMP)Wtsi> PMID:28542600
- Babam1 (BRISC and BRCA1 A complex member 1): Babam1<Gt(IST11207B9)Tigm>/Babam1<Gt(IST11207B9)Tigm> PMID:25636339
- Bak1 (BCL2-antagonist/killer 1): Bak1<tm1Thsn>/Bak1<tm1Thsn> PMID:17382885
- Bcl2l1 (BCL2-like 1): Bcl2l1<Plt16>/Bcl2l1<+> PMID:17382885; Bcl2l1<Plt20>/Bcl2l1<Plt20> PMID:17382885; Bcl2l1<Plt20>/Bcl2l1<+> PMID:17382885; 1 more
- Bloc1s5 (biogenesis of lysosomal organelles complex-1, subunit 5, muted): Bloc1s5<mu>/Bloc1s5<mu> PMID:1912584
- Bloc1s6 (biogenesis of lysosomal organelles complex-1, subunit 6, pallidin): Bloc1s6<pa>/Bloc1s6<pa> PMID:25477496
- Capn1 (calpain 1): Capn1<tm1Ahc>/Capn1<tm1Ahc> PMID:11238954
- Cd47 (CD47 antigen (Rh-related antigen, integrin-associated signal transducer)): Cd47<tm1Fpl>/Cd47<tm1Fpl> PMID:15665111
- Cd59b (CD59b antigen): Cd59b<tm1Jha>/Cd59b<tm1Jha> PMID:12594949
- Clec1b (C-type lectin domain family 1, member b): Clec1b<tm1.2Arte>/Clec1b<tm1.2Arte> PMID:20695981
- Dtnbp1 (dystrobrevin binding protein 1): Dtnbp1<sdy>/Dtnbp1<sdy> PMID:12923531
- Entpd1 (ectonucleoside triphosphate diphosphohydrolase 1): Entpd1<tm1Djp>/Entpd1<tm1Djp> PMID:11956240
- F2rl2 (coagulation factor II thrombin receptor like 2): F2rl2<tm1Cgh>/F2rl2<tm1Cgh> PMID:9716134
- Fads2 (fatty acid desaturase 2): Fads2<tm1Wst>/Fads2<tm1Wst> PMID:19172737
- Fermt3 (fermitin family member 3): Fermt3<tm1.1Efp>/Fermt3<tm1.1Efp> PMID:24969775
- Gnaq (guanine nucleotide binding protein, alpha q polypeptide): Gnaq<tm1Soff>/Gnaq<tm1Soff> PMID:12586747
- Gpx1 (glutathione peroxidase 1): Gpx1<tm1Ysh>/Gpx1<tm1Ysh> PMID:9195979
- Hps1 (HPS1, biogenesis of lysosomal organelles complex 3 subunit 1): Hps1<ep>/Hps1<ep> PMID:6696991
- Hps4 (HPS4, biogenesis of lysosomal organelles complex 3 subunit 2): Hps4<le>/Hps4<le> PMID:3516713
- Itga2 (integrin alpha 2): Itga2<tm1.1Eck>/Itga2<tm1.1Eck> PMID:11788609; Itga2<tm1Ztr>/Itga2<tm1Ztr> PMID:16618804; Itga2<tm1.1Eck>/Itga2<+> PMID:11788609
- Itga2b (integrin alpha 2b): Itga2b<tm1(GFP/cre)Emam>/Itga2b<tm1(GFP/cre)Emam> PMID:12871637; Itga2b<tm1Tlr>/Itga2b<tm1Tlr> PMID:10942384; Itga2b<tm1Tlr>/Itga2b<+> PMID:10942384
- Itgb1 (integrin beta 1 (fibronectin receptor beta)): Itgb1<tm2Mlkn>/Itgb1<tm2Mlkn> PMID:16618804
- Itgb3 (integrin beta 3): Itgb3<tm1Aja>/Itgb3<tm1Aja> PMID:19005179; Itgb3<tm1Hyn>/Itgb3<tm1Hyn> PMID:15654327
- Mink1 (misshapen-like kinase 1 (zebrafish)): Mink1<tm1.2Lgrl>/Mink1<tm1.2Lgrl> PMID:26598717
- Mmrn1 (multimerin 1): Mmrn1<tm1d(EUCOMM)Hmgu>/Mmrn1<tm1d(EUCOMM)Hmgu> PMID:33179420; Mmrn1<tm1d(EUCOMM)Hmgu>/Mmrn1<+> PMID:33179420
- Mpig6b (megakaryocyte and platelet inhibitory receptor G6b): Mpig6b<tm1.1Arte>/Mpig6b<tm1.1Arte> PMID:23112346
- Nos2 (nitric oxide synthase 2, inducible): Nos2<tm1Lau>/Nos2<tm1Lau> PMID:14617760
- Nt5e (5' nucleotidase, ecto): Nt5e<tm1Jsc>/Nt5e<tm1Jsc> PMID:15358667
- P2ry12 (purinergic receptor P2Y, G-protein coupled 12): P2ry12<tm1Pcon>/P2ry12<tm1Pcon> PMID:12897207
- Pdlim1 (PDZ and LIM domain 1 (elfin)): Pdlim1<Gt(XC262)Byg>/Pdlim1<Gt(XC262)Byg> PMID:22955732; Pdlim1<Gt(IST12013D3)Tigm>/Pdlim1<Gt(IST12013D3)Tigm> PMID:22955732
- Pik3c2a (phosphatidylinositol-4-phosphate 3-kinase catalytic subunit type 2 alpha): Pik3c2a<tm1Bvan>/Pik3c2a<+> PMID:26109204
- Pik3cb (phosphatidylinositol-4,5-bisphosphate 3-kinase catalytic subunit beta): Pik3cb<tm1.1Ehi>/Pik3cb<tm1.1Ehi> PMID:19515725
- Pik3cg (phosphatidylinositol-4,5-bisphosphate 3-kinase catalytic subunit gamma): Pik3cg<tm1Dwu>/Pik3cg<tm1Dwu> PMID:15705797
- Pld1 (phospholipase D1): Pld1<tm1.1Mafr>/Pld1<tm1.1Mafr> PMID:23131846
- Prkcq (protein kinase C, theta): Prkcq<tm1Litt>/Prkcq<tm1Litt> PMID:18815612
- Ptgs2 (prostaglandin-endoperoxide synthase 2): Ptgs2<tm1Fun>/Ptgs2<tm1Fun> PMID:16614756
- Ptpn9 (protein tyrosine phosphatase, non-receptor type 9): Ptpn9<tm1Dny>/Ptpn9<tm1Dny> PMID:16330817
- Rasa3 (RAS p21 protein activator 3): Rasa3<hlb381>/Rasa3<hlb381> PMID:25705885
- Rasgrp2 (RAS, guanyl releasing protein 2): Rasgrp2<tm1Amg>/Rasgrp2<tm1Amg> PMID:15334074
- Septin5 (septin 5): Septin5<tm1Wtr>/Septin5<tm1Wtr> PMID:11880646
- Slpi (secretory leukocyte peptidase inhibitor): Slpi<tm1Smw>/Slpi<tm1Smw> PMID:15315966
- St3gal4 (ST3 beta-galactoside alpha-2,3-sialyltransferase 4): St3gal4<tm1.1Jxm>/St3gal4<tm1.1Jxm> PMID:18488037
- Stx8 (syntaxin 8): Stx8<tm2a(EUCOMM)Wtsi>/Stx8<tm2a(EUCOMM)Wtsi> PMID:25404741
- Sult1e1 (sulfotransferase family 1E, member 1): Sult1e1<tm1Song>/Sult1e1<tm1Song> PMID:15685171
- Svil (supervillin): Svil<Gt(RRF043)Byg>/Svil<Gt(RRF043)Byg> PMID:22550155
- Tbxa2r (thromboxane A2 receptor): Tbxa2r<tm1Cof>/Tbxa2r<tm1Cof> PMID:11964481
- Tmem163 (transmembrane protein 163): Tmem163<em1Lwbch>/Tmem163<em1Lwbch> PMID:33513603
- Tubb1 (tubulin, beta 1 class VI): Tubb1<tm1Shiv>/Tubb1<tm1Shiv> PMID:15315966
- Vamp3 (vesicle-associated membrane protein 3): Vamp3<tm1Jpes>/Vamp3<tm1Jpes> PMID:17065550
- Vamp8 (vesicle-associated membrane protein 8): Vamp8<tm1Hong>/Vamp8<tm1Hong> PMID:17065550
- Vasp (vasodilator-stimulated phosphoprotein): Vasp<tm1Ref>/Vasp<tm1Ref> PMID:9878048
- Vps33a (VPS33A CORVET/HOPS core subunit): Vps33a<bf>/Vps33a<bf> PMID:9585243
- Vwf (Von Willebrand factor): Vwf<tm1Wgr>/Vwf<tm1Wgr> PMID:9689113; Vwf<tm1.1Geno>/Vwf<+> PMID:27212476; Vwf<tm1.1Geno>/Vwf<tm1.1Geno> PMID:27212476; 2 more

Further genes annotated to more specific terms (52):
Emilin2 Plcg2 Fgg Unc13d Mertk Gsn Adora2a Gnaz Cd40 Scube1 Abcg5 Emilin1 Ptgs1 Inpp5d Rab27a Stim1 Ranbp10 Anxa7 Hps3 Fga F11 Ap3b1 Tec Ap3d1 Vtn
Treml1 Orai1 Nbeal2 Gp6 Lat Gucy1b1 Ptgir Gpx3 Serpind1 Gdf15 Lcp2 Pik3cd Rab27b Gucy1a1 Gas6 Rgs18 Pear1 Plek Rap1b Cd40lg Alox12 Or2l13b Tbxas1 Fcer1g P2ry1
Bloc1s4 Clic1
